Organism: Rattus norvegicus
Source: Alliance of Genome Resources disease annotations
Evidence codes: IEA electronic annotation

Associated genes (1):
- Irf5 (interferon regulatory factor 5): implicated via orthology, IEA based on IRF5 (Hsa)

Disease: inflammatory bowel disease 14
An inflammatory bowel disease that has material basis in variation in the IRF5 gene on chromosome 7q32.
Identifier: DOID:0110895
Synonyms: IBD14
Parent terms: is a monogenic disease; is a inflammatory bowel disease
